Compound: Voriconazole
Species: Homo sapiens
Database: DSigDB
Evidence: approved drug, PubChem bioassay activity

Targets (4):
- RELA (RELA proto-oncogene, NF-kB subunit)
- CYP2B6 (cytochrome P450 family 2 subfamily B member 6): Ki 0.34 uM; Ki 0.4 uM; IC50 0.79 uM; IC50 1.19 uM
- CYP2C19 (cytochrome P450 family 2 subfamily C member 19): Ki 5.1 uM; IC50 5.25 uM
- CYP2C9 (cytochrome P450 family 2 subfamily C member 9): Ki 2.8 uM; IC50 3.62 uM
